Disease: congenital adrenal insufficiency
Species: Rattus norvegicus
Database: Rat Genome Database disease ontology annotations
Description: An adrenal gland disease that is characterized by cortisol deficiency, hypoaldosteronism and excessive or insufficient sex hormones, has material basis in the mutation in the gene for 21-hydroxylase, 11beta-hydroxylase, 3beta-hydroxysteroid, 17alpha-hydroxylase or 20,22-desmolase.
Identifier: DOID:0050546
Synonyms: congenital adrenal insufficiency, with 46,XY sex reversal; CONGENITAL ADRENAL INSUFFICIENCY WITH 46, XY SEX REVERSAL OR 46,XY DISORDER OF SEX DEVELOPMENT-ADRENAL INSUFFICIENCY DUE TO CYP11A1 DEFICIENCY; congenital adrenal insufficiency, with 46,XY sex reversal, partial or complete; CYP11A1-RELATED CONDITION; P450scc deficiency
Parent terms: is a autosomal dominant disease; is a autosomal recessive disease; is a physical disorder; is a 46,XY complete gonadal dysgenesis; is a Adrenal Insufficiency
Evidence codes: ISO sequence orthology

Genes annotated directly (1):
- Cyp11a1 (cytochrome P450, family 11, subfamily a, polypeptide 1): ISO from CTD; ISO from OMIM; ISO from ClinVar PMID:12161514
